5-HT 7 receptor (HTR7)
Therapeutic Target Database, clinical trial target

Gene: HTR7
Synonyms: Serotonin receptor 7; 5HT7; 5-hydroxytryptamine receptor 7; 5-HT7 receptor; 5-HT7; 5-HT-X; 5-HT-7
Class: GPCR rhodopsin
Function: The activity of this receptor is mediated by G proteins that stimulate adenylate cyclase. This is one of the several different receptors for 5-hydroxytryptamine (serotonin), a biogenic hormone that functions as a neurotransmitter, a hormone, and a mitogen.

Drugs by highest clinical status
Phase 2: JNJ-18038683 (antagonist); AVN-101; RP5063 (partial agonist)
Phase 1: ATI-9242 (modulator)
Patented: Carbamide derivative 2 (inhibitor); 4-oxadiazole derivative 1 (inhibitor); PMID30124346-Compound-34TABLE4 (ligand); PMID30124346-Compound-13TABLE4 (ligand)
Terminated: SB-269970 (modulator)
Investigative: pirenperone (antagonist); DR-4004 (antagonist); 2-(2-Bromophenoxy)-N,N-dimethylethanamine (inhibitor); P-hydroxyphenethyl trans-ferulate (inhibitor); E55888 (agonist); 2-(1-o-tolyl-1H-pyrrol-3-yl)ethanamine (inhibitor); 2-(Biphenyl-2-ylthio)-N,N-dimethylethanamine (inhibitor); UCM-5600 (inhibitor); SB-258741 (inhibitor); IMPERATORIN (inhibitor); (2-biphenyl-3-yl-ethyl)-dimethyl-amine (inhibitor); 2-(2-Bromophenylthio)-N,N-dimethylethanamine (inhibitor); SB 269970-A (antagonist); Disulergine (inhibitor); N,N-dimethyl-2-(2'-methylbiphenyl-3-yl)ethanamine (inhibitor); (R)-8-phenyl-N,N-dipropylchroman-3-amine (inhibitor); 2-[1-(2-Chloro-phenyl)-1H-pyrrol-2-yl]-ethylamine (inhibitor); 2-(Biphenyl-2-yloxy)-N,N-dimethylethanamine (inhibitor); AS-19 (agonist); 2-bromo-LSD (antagonist); Elaidoylamide (modulator (allosteric modulator)); OPC 4392 (agonist); SB-656104 (inhibitor); fluperlapine (antagonist); SB-258719 (inhibitor); 2-(2'-methyl-biphenyl-3-yl)-ethylamine (inhibitor); DM-1451 (agonist); N-methyl-Pip-F-homoF-vinyl sulfonyl phenyl (N-methyl-Pip-F-hF-VS phi) (antagonist); dihydroergocryptine (antagonist); LP-211 (agonist); METHIOTHEPIN (inhibitor); 5-chloro-4-ethyl-3,4-dihydroquinazolin-2-amine (inhibitor); [3H]LSD (agonist); [125I]LSD (agonist); dipropyl-5-CT (agonist); cyamemazine (antagonist); MESULERGINE (inhibitor); [3H]5-HT (agonist); LP-44 (agonist); LP-12 (agonist); 5-chloro-4-methyl-3,4-dihydroquinazolin-2-amine (inhibitor); [3H]5-CT (agonist); FALCARINDIOL (inhibitor); WAY-208466 (inhibitor); SEL-73 (modulator); bufotenine (agonist); 8-methoxy-4-methyl-3,4-dihydroquinazolin-2-amine (inhibitor); EDMT (agonist); WAY-466 (inhibitor); MPDT (antagonist); m-chlorophenylpiperazine (agonist); 1-(3-(pentafluorosulfanyl)phenyl)propan-2-amine (inhibitor); 1-(2-Methoxy-phenyl)-piperazine (agonist); 5-chloro-3,4-dihydroquinazolin-2-amine (inhibitor); [3H]spiperone (inhibitor); 5,6-dichloro-3,4-dihydroquinazolin-2-amine (inhibitor); 1-naphthylpiperazine (agonist); SB-271046 (inhibitor); 5-CT (agonist); TFMPP (agonist)
Investigative: SEROTONIN (inhibitor); (+/-)-nantenine (inhibitor); 4-(4-butylpiperidin-1-yl)-1-o-tolylbutan-1-one (inhibitor)
